GO term: galactokinase activity
Species: Macaca mulatta
Database: Gene Ontology annotations
Description: Catalysis of the reaction: D-galactose + ATP = alpha-D-galactose 1-phosphate + ADP + 2 H+.
Identifier: GO:0004335
Parent terms: is a phosphotransferase activity, alcohol group as acceptor; is a carbohydrate kinase activity
Aspect: molecular function
Evidence codes: IBA biological aspect of ancestor; IEA electronic annotation

Genes annotated directly (2):
- GALK1 (galactokinase 1): enables, IEA; IBA
- GALK2 (galactokinase 2): enables, IEA; IBA
